Organism: Mus musculus
Source: miEAA, TransmiR Tissues precursor

microRNAs (186):
mmu-mir-3473c, mmu-mir-26b, mmu-mir-718, mmu-mir-1981, mmu-mir-7057, mmu-mir-6917, mmu-mir-8093, mmu-mir-3971, mmu-mir-3060, mmu-mir-12184, mmu-mir-20a, mmu-mir-6236, mmu-mir-7049, mmu-mir-6541, mmu-mir-92a-1, mmu-mir-301b, mmu-mir-6537, mmu-mir-6936, mmu-mir-6967-1, mmu-mir-21a, mmu-mir-1192, mmu-mir-147, mmu-mir-7055, mmu-mir-6376, mmu-mir-6906,
mmu-mir-6958, mmu-mir-6990, mmu-mir-6939, mmu-mir-6538, mmu-mir-6967-2, mmu-mir-3473f, mmu-mir-449a, mmu-mir-705, mmu-mir-125b-1, mmu-mir-6900, mmu-mir-3101, mmu-mir-697, mmu-mir-2861, mmu-mir-6905, mmu-mir-7226, mmu-mir-6907, mmu-mir-7028, mmu-mir-28a, mmu-mir-7066, mmu-mir-12205, mmu-mir-3084-1, mmu-mir-7084, mmu-mir-6978, mmu-mir-3960, mmu-mir-5620,
mmu-mir-19a, mmu-mir-8107, mmu-mir-7001, mmu-mir-6387, mmu-mir-155, mmu-mir-5619, mmu-mir-7015, mmu-mir-6921, mmu-mir-1963, mmu-mir-6964, mmu-mir-3569, mmu-mir-425, mmu-mir-1942, mmu-mir-6951, mmu-mir-7235, mmu-mir-8114, mmu-mir-6991, mmu-mir-7062, mmu-mir-6516, mmu-mir-7677, mmu-mir-6973a, mmu-mir-592, mmu-mir-7687, mmu-mir-6391, mmu-mir-6914,
mmu-mir-5121, mmu-mir-5122, mmu-mir-9-3, mmu-mir-92b, mmu-mir-1936, mmu-mir-7032, mmu-mir-6915, mmu-mir-6912, mmu-mir-762, mmu-mir-3065, mmu-mir-3087, mmu-mir-6930, mmu-mir-196a-1, mmu-mir-193a, mmu-mir-6927, mmu-mir-1962, mmu-mir-7012, mmu-mir-3086, mmu-mir-7243, mmu-mir-5112, mmu-mir-6977, mmu-let-7a-2, mmu-mir-100, mmu-let-7g, mmu-mir-18a,
mmu-mir-7016, mmu-mir-6372, mmu-mir-194-2, mmu-mir-6769b, mmu-mir-3074-2, mmu-mir-7037, mmu-mir-1893, mmu-mir-34c, mmu-mir-7675, mmu-mir-1190, mmu-mir-6539, mmu-mir-3083b, mmu-mir-702, mmu-mir-218-2, mmu-mir-5624, mmu-mir-130b, mmu-mir-195a, mmu-mir-8116, mmu-mir-6896, mmu-mir-8098, mmu-mir-101c, mmu-mir-331, mmu-mir-5627, mmu-mir-694, mmu-mir-12193,
mmu-mir-212, mmu-mir-6995, mmu-mir-330, mmu-mir-8119, mmu-mir-499, mmu-mir-34b, mmu-mir-505, mmu-mir-6963, mmu-mir-19b-1, mmu-mir-3073b, mmu-mir-192, mmu-mir-12181, mmu-mir-449b, mmu-mir-3102, mmu-mir-497b, mmu-mir-674, mmu-mir-6945, mmu-mir-455, mmu-mir-8109, mmu-mir-1931, mmu-mir-185, mmu-mir-17, mmu-mir-7023, mmu-mir-7652, mmu-mir-101a,
mmu-mir-6999, mmu-mir-1930, mmu-mir-7671, mmu-mir-7019, mmu-mir-706, mmu-mir-7115, mmu-mir-688, mmu-mir-449c, mmu-mir-6909, mmu-mir-132, mmu-mir-1668, mmu-mir-139, mmu-mir-6943, mmu-mir-7053, mmu-mir-6966, mmu-mir-342, mmu-mir-8099-1, mmu-mir-497a, mmu-mir-760, mmu-mir-615, mmu-mir-7676-2, mmu-mir-6940, mmu-mir-7067, mmu-mir-22, mmu-mir-7022,
mmu-mir-1199, mmu-mir-7653, mmu-mir-6956, mmu-mir-12200, mmu-mir-5132, mmu-mir-7035, mmu-mir-8100, mmu-mir-6979, mmu-mir-7020, mmu-mir-7026, mmu-mir-191

microRNA set: Spleen
